# decreased susceptibility to induced choroidal neovascularization

Organism: Mus musculus
Source: Mouse Genome Informatics, Mammalian Phenotype annotations of single-gene genotypes

reduction or absence of growth of new, abnormal blood vessels that originate in the choroid through a break in the Bruch membrane into the sub-retinal pigment epithelium or subretinal space and may result in visual loss as a result of chemical or mechanical manipulation (e.g. laser-induced trauma)

Genes whose perturbation gives this phenotype (11):
- Nos1 (nitric oxide synthase 1, neuronal): Nos1<tm1Plh>/Nos1<tm1Plh> PMID:11920687
- Tcra-J (T cell receptor alpha, joining region): Tcra-J<tm1Tgi>/Tcra-J<tm1Tgi> PMID:18606153
- Il10 (interleukin 10): Il10<tm1Cgn>/Il10<tm1Cgn> PMID:16903779
- Plau (plasminogen activator, urokinase): Plau<tm1Mlg>/Plau<tm1Mlg> PMID:12657615
- Plg (plasminogen): Plg<tm1Dco>/Plg<tm1Dco> PMID:12657615
- Icam1 (intercellular adhesion molecule 1): Icam1<tm1Bay>/Icam1<tm1Bay> PMID:12766082
- Cd1 (CD1 antigen complex): Cd1<tm1Gru>/Cd1<tm1Gru> PMID:18606153
- Itgb2 (integrin beta 2): Itgb2<tm1Bay>/Itgb2<tm1Bay> PMID:12766082
- Nos2 (nitric oxide synthase 2, inducible): Nos2<tm1Lau>/Nos2<tm1Lau> PMID:11920687
- Plat (plasminogen activator, tissue): Plat<tm1Mlg>/Plat<tm1Mlg> PMID:12657615
- Adam15 (ADAM metallopeptidase domain 15): Adam15<tm1Dgen>/Adam15<tm1Dgen> PMID:18381816

Identifier: MP:0003434
Synonyms: increased resistance to induced choroidal neovascularization
Parent terms: is a choroidal neovascularization
